# GO0034501 protein localization to kinetochore

Organism: Homo sapiens
Source: miEAA, miRWalk GO mature

microRNAs (25):
- hsa-let-7b-5p
- hsa-miR-1-3p
- hsa-miR-101-3p
- hsa-miR-124-3p
- hsa-miR-125b-5p
- hsa-miR-148a-3p
- hsa-miR-155-5p
- hsa-miR-16-5p
- hsa-miR-18a-3p
- hsa-miR-192-5p
- hsa-miR-193b-3p
- hsa-miR-204-5p
- hsa-miR-21-5p
- hsa-miR-215-5p
- hsa-miR-22-3p
- hsa-miR-222-3p
- hsa-miR-24-3p
- hsa-miR-31-5p
- hsa-miR-378a-3p
- hsa-miR-590-3p
- hsa-miR-615-3p
- hsa-miR-663a
- hsa-miR-7-5p
- hsa-miR-877-5p
- hsa-miR-92a-3p
